# voltage-gated calcium channel activity involved in AV node cell action potential

Organism: Rattus norvegicus
Source: Gene Ontology annotations
Aspect: molecular function
Evidence codes: ISO sequence orthology; ISS sequence or structural similarity

Enables the transmembrane transfer of a calcium ion by a voltage-gated channel across the plasma membrane of an AV node cardiac muscle cell that contributes to the depolarization phase of an action potential. A voltage-gated channel is a channel whose open state is dependent on the voltage across the membrane in which it is embedded.

Genes annotated directly (3):
- Cacna1c (calcium voltage-gated channel subunit alpha1 C): enables, ISS; ISO
- Cacna1g (calcium voltage-gated channel subunit alpha1 G): enables, ISS
- Cacnb2 (calcium voltage-gated channel auxiliary subunit beta 2): contributes to, ISS; ISO

Identifier: GO:0086056
Synonyms: voltage-gated calcium channel activity involved in atrioventricular node cardiac muscle cell action potential; voltage-gated calcium channel activity involved in AV node cardiac muscle cell action potential
Parent terms: is a voltage-gated calcium channel activity involved in cardiac muscle cell action potential
